GRINIMIBINE
Homo sapiens, DGIdb

Targets (5):
- MAPT (microtubule associated protein tau): DTC
- NPC1 (NPC intracellular cholesterol transporter 1): DTC
- RAB9A (RAB9A, member RAS oncogene family): DTC
- TARDBP (TAR DNA binding protein): DTC
- XBP1 (X-box binding protein 1): DTC
